Transcription factor: LHX2 (LIM homeobox 2)
Species: Homo sapiens
Database: ChEA3 tissue library, skin
Content: genes co-expressed with the factor in samples of this tissue

Co-expressed genes (300):
LGR5, SOSTDC1, CDH22, GLI2, BACH2, CREB5, KIF12, LMX1B, FOXO6, KALRN, RNF152, HINT2P1, EDAR, WFIKKN2, GRM1, HIGD1AP6, CARS1P2, RP11-448K10.1, OR7E115P, GRIK3, TSHR, PNOC, LRIG3, QRSL1P1, MTRNR2L2,
SETBP1, WNK1, MPPED1, INHBB, AC009060.1, AC005105.2, YBX1P1, CLASP1, GATAD2B, RP3-453I5.2, ADAMTS3, NTRK3, FAM167A, RP4-668E10.2, SLCO2A1, FAT3, TMEM179, ZMIZ1, PCNT, GLI1, HUNK, PTCH1, LOXHD1, STIM2, PFN1P1,
LRRTM4, H3P6, GS1-69O6.1, FOXI3, NR2E1, SIGLEC20P, ZFYVE9P2, SOX13, MYCN, RP11-274B21.1, PLEKHG4B, CUX2, VN1R21P, AIG1P1, CHCHD7, PCARE, NMNAT1P1, FAM166AP3, SLC2A3P1, FKBP1AP2, RP11-465I4.3, RP5-1059H15.1, RP11-629O19.1, VTA1P1, OTX1,
STAC2, PDE7A, PSD3, FNBP1L, GAGE12E, FXYD6, SMARCC1, PCDHGB1, SHROOM2, TBX1, MTRNR2L6, RP11-123G9.1, NPNT, SLC7A8, DPPA2P3, RAB11FIP1P1, AFF2, MTND4LP14, HLA-DRB7, GPR161, FBN3, COL27A1, SLC6A1, HIVEP3, CNTN4,
MTRNR2L1, MTRNR2L10, MMP12, RGS6, PLB1, ALAD, RP11-352B15.5, SCN4B, RP11-927P21.6, BHLHE41, MARCHF11, RP11-797J4.1, NFIB, ABI3BP, RP11-114N19.5, CCDC3, TUBB8P11, NMNAT2, TOMM22P6, BMP5, MRTFB, GJB6, RP11-797H7.1, PELI2, TUBB1P2,
ABCB11, JCHAINP1, TSPAN18, TFAP2B, TFCP2L1, PCDHGB2, ADGRL3, UBE2QL1, PRKX, DPPA5P1, ALOX12P2, MEX3A, AC011242.5, SCAF4, GLI3, UCP2, RP11-287J9.1, EIF4EBP2P3, HDAC1P2, UBQLN3, PLEKHA7, USP17L7, PCDHB12, RP1-69B13.2, LGALS8,
ZNF532, KCNS3, GTF2I, ABCC12, KIAA1217, ADAMTS17, MTRNR2L8, AC012501.3, RP11-106M3.2, KIAA0040, SPDYE2, HLA-DQA2, SFRP5, SOBP, NPHS2, OR7E7P, TYROBP, RBP1, USP17L9P, VCAN, RP11-98H4.4, TSPEAR, SLCO1A2, KRT15, ADGRB1,
TDRD5, OR6W1P, LMO2, THSD7B, NIN, PYY3, OR52B6, DMD, SORCS3, RP11-216M21.1, RP11-155N3.4, GOLGA6L5P, BPTF, HLF, GFRA3, RFX7, SPEN, RP11-313I2.5, MTSS1, RP4-668E10.3, USP17L20, AC104058.1, BARX2, RP11-746M1.2, OR5BH1P,
BGN, MED28P6, BNC2, RPL18AP2, RP11-572H4.1, PCM1, POGZ, FGFR2, NPBWR1, RP11-188P8.3, AMER1, GNRHR2, OR7E89P, MTUS1, GARIN6, NIPBL, KCNAB3, RPL5P14, TRABD2B, PCDHGB3, DNAJB8, ZNF727, OR11H13P, FRRS1, BOC,
SLAMF8, RNF183, AGPAT4, ACVR1B, RP11-452N17.1, WLS, HEYL, ATF7, RPS3P2, C2CD3, CCKBR, NCOA6, TNRC6C, KLHL3, EDN2, YTHDF1P1, IGSF9, TUT4, GAGE12B, PLAG1, MAX, EP300, CBX1, KAT6A, TRIM67,
GABBR1, TGM3, RPS3AP42, YLPM1, PIK3R3, SLC9A3P2, OMP, ZSWIM5, TLL1, PPP1R13B, RP11-157F24.1, YBX1P6, AL023875.1, EMP2, PHF21A, RP11-603J24.9, GRHL2, RPL41P1, AMTN, VWA2, UNK, SERTAD2, SOX9, RP11-34H11.6, TDRD12,
SIK3, RP3-359N14.1, RP11-572C15.3, RPS2P25, EGR3, SMOC2, PRRC2C, RP11-93O14.1, ALDH3A2, RP11-927P21.12, PTPN14, USP31, GFRA1, CDC42EP4, HLA-DRB8, TSSK1B, CEP68, SLC44A5, FZD1, PARM1, ATXN7, KCNG3, AC011431.1, LGR6, PRDM11
